Relations of Homo sapiens NSUN5P1 in curated interaction databases, through Pathway Commons

NSUN5P1 interacts with ALDH3B1 (BioGRID) [PMID 33961781]; ARHGEF1 (BioGRID) [PMID 33961781]; CUL7 (BioGRID) [PMID 33961781]; DDX19B (BioGRID) [PMID 33961781]; DYNC2I2 (BioGRID) [PMID 33961781]; EP400 (BioGRID) [PMID 33961781]; ETV3 (BioGRID) [PMID 33961781]; FAM171A2 (BioGRID) [PMID 33961781]; FAM91A1 (BioGRID) [PMID 33961781]; GET4 (BioGRID) [PMID 33961781]; GTF3C2 (BioGRID) [PMID 33961781]; HELZ (BioGRID) [PMID 33961781]; HNRNPL (BioGRID) [PMID 28611215]; HPS3 (BioGRID) [PMID 33961781]; HSPA8 (BioGRID) [PMID 33961781]; IFT140 (BioGRID) [PMID 33961781]; IQGAP3 (BioGRID) [PMID 33961781]; MAP2K1 (BioGRID) [PMID 33961781]; MAP7 (BioGRID) [PMID 33961781]; MARCHF7 (BioGRID) [PMID 33961781]; MIDN (BioGRID) [PMID 33961781]; MKS1 (BioGRID) [PMID 33961781]; MNAT1 (BioGRID) [PMID 33961781]; MTMR1 (BioGRID) [PMID 33961781]; MTO1 (BioGRID) [PMID 33961781].
NSUN5P1 interacts with MTR (BioGRID) [PMID 33961781]; NPRL3 (BioGRID) [PMID 33961781]; NSUN5 (BioGRID) [PMID 33961781]; NSUN5P2 (BioGRID) [PMID 33961781]; PEX6 (BioGRID) [PMID 33961781]; POM121C (BioGRID) [PMID 33961781]; PPIP5K1 (BioGRID) [PMID 33961781]; PRAME (BioGRID) [PMID 33961781]; PRR14L (BioGRID) [PMID 33961781]; RAD50 (BioGRID) [PMID 33961781]; RECQL4 (BioGRID) [PMID 33961781]; RICTOR (BioGRID) [PMID 33961781]; RPAP1 (BioGRID) [PMID 33961781]; RTEL1 (BioGRID) [PMID 33961781]; RTKN (BioGRID) [PMID 33961781]; SBF1 (BioGRID) [PMID 33961781]; SETX (BioGRID) [PMID 33961781]; SLFN5 (BioGRID) [PMID 33961781]; TANGO6 (BioGRID) [PMID 33961781]; TCAF1 (BioGRID) [PMID 33961781]; TRIM32 (BioGRID) [PMID 33961781]; TRIM65 (BioGRID) [PMID 33961781]; TUBA1A (BioGRID) [PMID 33961781]; TUBA1C (BioGRID) [PMID 33961781]; TUBA4A (BioGRID) [PMID 33961781].
NSUN5P1 interacts with TUBB (BioGRID) [PMID 33961781]; UCKL1 (BioGRID) [PMID 33961781]; USP19 (BioGRID) [PMID 33961781]; UXT (BioGRID) [PMID 33961781]; VPS33A (BioGRID) [PMID 33961781]; WDR6 (BioGRID) [PMID 33961781]; ZNF609 (BioGRID) [PMID 33961781]; ZNG1C (BioGRID) [PMID 33961781].